Organism: Homo sapiens
Source: miEAA, miRPathDB GO Molecular function mature

microRNAs (7):
hsa-miR-125a-5p hsa-miR-126-3p hsa-miR-140-5p hsa-miR-155-3p hsa-miR-34a-5p hsa-miR-374b-3p hsa-miR-675-5p

microRNA set: hydrolase activity acting on carbon-nitrogen (but not peptide) bonds in linear amides
